Relations of Homo sapiens KCNK4 in MSigDB transcription factor motif sets, through Pathway Commons

KCNK4 has its expression controlled by ESR1; FOXA1; FOXF2; LEF1; SPZ1; STAT5A; ZIC3.